microRNA set: Terf2ip
Species: Mus musculus
Database: miEAA, NPInter mature

microRNAs (10):
- mmu-miR-1903
- mmu-miR-883b-3p
- mmu-miR-93-3p
- mmu-miR-669b-5p
- mmu-miR-1933-3p
- mmu-miR-21a-3p
- mmu-miR-686
- mmu-miR-483-3p
- mmu-miR-370-3p
- mmu-miR-1a-3p
